MP:0005172 decreased eye pigmentation
Mus musculus, Enrichr library MGI Mammalian Phenotype 2017

Set type: genes associated with a phenotype

Genes (14):
- Ap3d1 (adaptor-related protein complex 3, delta 1 subunit)
- Bloc1s6 (biogenesis of lysosomal organelles complex-1, subunit 6, pallidin)
- Dtnbp1 (dystrobrevin binding protein 1)
- Gas1 (growth arrest specific 1)
- Lyst (lysosomal trafficking regulator)
- Mitf (melanogenesis associated transcription factor)
- Oca2 (oculocutaneous albinism II)
- Pax6 (paired box 6)
- Rab38 (RAB38, member RAS oncogene family)
- Sema4a (sema domain, immunoglobulin domain (Ig), transmembrane domain (TM) and short cytoplasmic domain, (semaphorin) 4A)
- Slc45a2 (solute carrier family 45, member 2)
- Tyr (tyrosinase)
- Tyrp1 (tyrosinase-related protein 1)
- Vsx2 (visual system homeobox 2)
